Organism: Rattus norvegicus
Source: miEAA, GO Annotations indirect mature

microRNAs (2):
rno-miR-132-3p, rno-miR-139-5p

microRNA set: neurotransmitter binding (GO:0042165)
